Organism: Homo sapiens
Source: Probes & Drugs

Targets (7):
- NR1H2 (nuclear receptor subfamily 1 group H member 2): cellular pActivity 5.58
- NR1H3 (nuclear receptor subfamily 1 group H member 3): cellular pActivity 5.41
- NR1H4 (nuclear receptor subfamily 1 group H member 4): cellular pActivity 5.28
- NR1I2 (nuclear receptor subfamily 1 group I member 2): cellular pActivity 6.09
- RORA (RAR related orphan receptor A): cellular pActivity 7.54
- RORB (RAR related orphan receptor B): cellular pActivity 5.47
- RORC (RAR related orphan receptor C): biochemical pActivity 7.96; cellular pActivity 5.12

Compound: PD226994
